superficial stratum of r6BL
Mus musculus (genes given as human orthologs), Harmonizome dataset Allen Brain Atlas Adult Mouse Brain Tissue Gene Expression Profiles

Set type: tissue
Association: gene-tissue associations by differential expression of gene across tissues
Measurement: gene expression by in situ hybridization

High expression (1643):
GSTM3, SMCO1, ITGA6, HCAR1, ARFGEF1, STK32A, PCYT1B, MSANTD3, CTSB, LSM3, UBQLN1, ZDHHC19, AKAP12, LDAH, NRAP, PGAP4, FKBP3, MRPS18B, S100A10, GOLIM4, ASPNAT, NCOA7, RPTN, ATP5PO, NIPSNAP2,
MRPS15, IDE, DIO1, SBNO2, EDN3, TRDN, SNRNP48, TMEM43, SFMBT1, LIMS1, RNF157, SOX21, NRG4, SLC25A12, IRAK3, CHODL, ADGRG7, TFB1M, FASTKD1, TICRR, UBE2N, MRPL54, CCDC102A, REEP1, GPR82,
DNAJC21, CCDC92, PRUNE2, DNAJB14, ATR, SIAE, JUN, TSEN34, ENSA, PITHD1, CHRM2, EIF3K, PANX1, MRPL4, SPR, ASIC5, FABP6, MCAM, PAPPA, LYPLA1, RAB13, TDRP, SGCB, PRRG1, SARM1,
SART3, PRELID3B, AVPI1, EPC1, TAPT1, PSMC1, SNX8, STRIP1, LRSAM1, KNOP1, LAMTOR1, NCKIPSD, COG6, CASP14, LIMK2, STK38L, SNX17, MYDGF, DDIT4, ALLC, VARS1, LCORL, CREB3L3, CUEDC2, SLC22A8,
CPTP, PAQR7, GSDME, ZNF618, CUL3, TTC9C, CENPQ, HMOX2, CCDC51, TATDN1, STAP1, CLCN6, MRPS7, TCHP, EXOG, RSAD1, CCS, PRMT2IP, KBTBD11, HDLBP, ACTG2, PSMA5, FBXO44, UQCRC1, GEM,
NOL6, SUSD2, PWWP3B, CCDC182, TULP1, MAPRE3, AKR1C3, OLA1, MTFR1L, EIF4E2, C19orf47, EEF1E1, CCT7, ATP1A2, COPB2, CTIF, BLTP3A, SLC15A5, SRMS, AMER1, RPP30, COQ5, MEDAG, MFAP3L, TAP1,
DRG1, ELOC, WDR91, CCDC186, SH2D3C, ANAPC2, MAP7, FSIP2, SIAH3, DFFA, TNFRSF21, S100A14, IRF9, PELI3, RELB, AGAP1, TMA16, MLEC, TRIM16, PCYT1A, PIP4P1, LCOR, CYB5R1, TIRAP, STX8,
COL4A2, PIP5KL1, GTF3C5, CCT4, RDX, SLC20A1, EGFL7, AK3, OR13G1, IMPA1, PGRMC2, TEX46, COL14A1, LCN12, NIT1, FN3K, PELI2, NDUFV1, LAYN, PRAF2, STUB1, HLA-A, LATS1, ATP5F1D, TUBG2,
ETHE1, HTR3A, KRT222, PYROXD1, ZMPSTE24, DNAJA2, CADPS, ABCB9, EMC9, PDCD11, ESPL1, RYK, EXOSC2, SEC23A, ZNF296, ATG9A, NCAPD2, RGS7, CCDC77, ACSL6, KGD4, PTPN22, SHKBP1, ADIPOR1, PTOV1,
GPR84, TTK, ANXA4, RNF121, ZZZ3, WDR76, ARHGAP35, COXFA4, ARL5A, NDC80, FGF9, SMPX, CLDN10, STOML2, HTT, LRRC14, TNNT2, WTAP, TMX3, ZNF189, KCNJ14, RND3, NRBP1, KLHL26, PAK2,
HAUS2, POM121L2, FBXO31, MGAT4B, CCDC22, ATG7, TPRG1L, AOX1, MFSD6L, RPL23, YEATS2, AHNAK2, MPDU1, MTHFD2, UBE2Q2, NR2C2AP, ATOX1, SERINC3, PLSCR4, MARCHF1, PSMC2, RSU1, NFAT5, DRC2, GRINA,
PACRG, KIAA2013, ETNK1, RPL27A, ANO10, ARHGEF1, RNF135, ZNF654, TREX2, TTBK1, MECOM, RPP14, ZNF623, DOCK11, NXNL2, SLURP1, IFT172, TK1, TPGS2, PHB1, GORASP2, CPEB1, MSN, PUM3, AFAP1,
KCTD5, LSM2, DCAF8, CYP1B1, HDAC11, SLC7A14, TOMM22, ADGRE1, AMDHD2, POLR3E, TBC1D2B, NIPAL3, GCLC, MBNL2, ZNHIT1, SLC38A12, STX12, MFN2, LSM10, ABCA7, PLA2G4A, F2RL3, CMTM3, CD151, DHX34,
TAPBP, CIBAR1, EHD3, DDI2, PDHB, DYNC1LI2, ASPHD2, TTBK2, GBGT1, RWDD2B, GRAP2, TMEM125, GOLT1B, KCNA10, RANBP1, FOXR1, ZNF263, MYLK4, GYS1, ZFYVE19, CCDC184, CD99L2, SMG8, NPEPL1, EDA2R,
FOXA3, TARDBP, ZBTB24, NUDT12, RPL28, RPS2, RSPO2, NDUFAF7, ARL6IP6, SEMA6A, STAB1, YTHDF1, PRND, USP21, FAM135B, ADAM19, BCS1L, SEPTIN4, GTF3C6, FARS2, NAGLU, IL33, ANO6, CHPT1, ANKLE1,
SEC31A, CMC2, FDPS, UBE4B, PPHLN1, ZC3H11D, CALN1, ANKRD13D, PNPT1, CCSER2, PLCE1, FBRS, SSR2, PHOX2A, CYP51A1, TIGD4, COL9A1, CRBN, SLAMF7, SMIM12, NCS1, IWS1, ACADL, PID1, EXOSC3,
GABARAP, ENDOD1, ARMCX2, CELA1, SYT15, CISD3, IDH3G, RPS24, RAPGEF1, MED18, NSG1, MOSPD1, TMEM39A, STMN4, SCMH1, ENKD1, PTPN14, IRGM, CAPN2, STIM1, CMAS, COPE, TRIM42, ZNF2, MRPS35,
CBX8, TRIM31, ADCYAP1R1, METAP1, DBP, DQX1, PSMC6, TBC1D31, APBB1, TM9SF2, PGLYRP2, LAMTOR4, ZFAND2A, ALKBH4, CSAD, RORC, SYNC, CAST, FZD9, BRS3, CAV1, GLRX3, ELOF1, MYBL2, DAD1,
HSPB2, FABP5, AKAP6, ITPR3, SGCD, RPS6KA6, MMACHC, BMP6, POU2AF1, MIER2, EVA1A, DDX56, EDEM1, UNC119, PALLD, COG7, FCHO2, SLC25A39, RBM38, OXA1L, PGAM1, AMBRA1, USP15, LGALS1, TMTC1,
MITF, MORN3, AGMO, PRDM4, GSTM4, NAA25, TMEM50A, MCM5, HMBOX1, PCYOX1L, MRPS6, MARF1, TMEM143, SMURF1, ZBTB18, EAF2, AP1G1, BRAF, PHLDA1, NAT9, LRPPRC, TGFBR3, SUMO1, NACA, HSPB8,
SKAP1, CYBC1, SSC5D, ELMOD1, PHF12, MRFAP1, IDI1, PIK3R3, RNF223, AGPS, PPP1R14B, MKNK2, C8orf33, GLE1, GHSR, LUC7L, RBCK1, PEX6, ZYX, SNX27, PAFAH1B2, ESD, TBCB, INTS9, ATP5MJ,
NMUR1, STAMBPL1, TMEM37, NSMCE3, DDB2, SEC11C, PDGFB, SLC38A7, ABLIM2, TGM1, SNRPA1, SHQ1, ABCA3, CAVIN2, USP14, CRP, OGFOD3, STARD3, VDR, IARS2, ASXL3, DEGS1, MEGF8, THOP1, PTTG1,
TREX1, LONP2, RTN4IP1, PHF2, ACBD3, SLC18A3, SIN3B, GML, FLOT2, GIT1, IQSEC1, BFSP2, PSMB1, ZBTB49, UQCR11, SAV1, VILL, SUCLA2, HUNK, EDF1, TOPBP1, EIF4B, MMP3, DIPK1A, WNT10B,
GLRA4, UFSP2, NOL12, SGCA, SPTY2D1, IDNK, LAMB2, DPP6, ZNF329, NDUFV3, NINJ1, RBMS1, CYP24A1, DDX54, APOO, EDN2, ANKFN1, EIF3J, MLANA, ISOC1, CERS3, SLC9A8, SCN4A, NLRP12, SNX11,
MAPT, COL5A2, ELP3, EID3, KRCC1, OAS1, SUPT6H, EXOC3L1, LRRCC1, ZC2HC1A, LNPEP, HSPB1, MIEF1, KCNQ2, NIPSNAP3A, APC2, MCPH1, SSRP1, HIP1, BORCS8, RINL, TAF4, STK31, ATP6V1G1, PCNX3,
NSDHL, WDR72, GINS4, SBSN, NLRP10, SNAPIN, RALGAPA2, UBXN1, RPS13, ATP6V1F, KRT28, MAP6, EIF3B, PCBD2, UGGT1, RAP2C, TNNI3K, CDV3, MRPS2, CCM2, GSDMD, MOB3C, PBRM1, KPNA7, TMEM185A,
EHMT2, FSHB, ECH1, PACSIN2, GPHB5, UBR7, PPP1R13B, INPP5F, TARS2, PPM1J, FAM120B, CD4, HMOX1, PPCS, PGS1, SPTLC3, NMRK1, NELFE, MOCS2, TUFT1, ODF2L, TMT1B, PSMD1, EPPK1, MAPK9,
CPNE1, CIDEB, TSPAN17, MEN1, PIGF, PALB2, BSDC1, TRPM7, SLC44A3, CD164L2, CYTH1, NAPEPLD, TRIM27, OCM, FSD1, FANCC, EHHADH, ANKAR, PTGR2, UCP3, BBLN, PLEKHG4, CCDC81, NOL3, TAF9,
LCMT1, FES, UGT2B28, PARP16, MAPRE1, LRAT, WDR18, ACTR3, HGS, DOCK8, ZNF518A, FCGBP, ASTE1, GADD45GIP1, CAMKMT, MRE11, SLC28A2, DBNL, SYCN, AHCYL1, UFD1, ZNF559-ZNF177, MED31, CMTM4, ARF5,
CASS4, HAX1, CNTF, ACLY, WDR11, CCNE2, RPS6KL1, SPATA19, SLC9A1, OR4K1, ECHS1, TAF1D, CCDC34, UTF1, COQ10B, WDR46, SLC44A2, HSF2, CMTM8, ZNF420, SLC5A7, ITIH5, ENTPD6, MS4A6A, POMGNT2,
CHTF18, RRP7A, GUSB, MYC, YJU2B, TOP1MT, TMEM184B, TNNI1, NCR1, CLN3, HOXC11, FLYWCH2, SNN, SHROOM1, SERPING1, CUL5, RNF145, ARMCX1, CD55, AQP11, ATP6V0A4, PAIP2B, ZSWIM8, GDI2, CREM,
AKR1D1, DCBLD1, NME6, TUT1, HES7, ALKBH2, C6orf136, CAPN3, BEAN1, MSH2, FRMPD1, GPR180, HSPA14, RBPMS2, GALK1, TLR6, KMT2B, NOX3, AOC2, SQLE, MYBPHL, CBX2, MFAP1, ETFDH, RBM45,
INSC, ECSIT, RAB2B, ACYP2, PRELID3A, PGCKA1, KATNIP, BDP1, RAPGEF6, HDAC10, FASN, ACVR1, SLC61A1, CPT1A, SELENOO, GGCX, WNT8B, JADE1, CD248, HAL, DNAI7, UBE2A, METTL21A, COPS7A, GPR87,
ZNF358, RBMX2, TMEM11, ATL2, EIPR1, GPT, FKBP14, CDHR5, CAB39, ERF, IZUMO1, LRRC73, ETNK2, CIMIP2B, PABPC4, G0S2, NUDT4, MTIF3, DRAM2, RPAP1, FASLG, HAUS4, ZFP1, AP5Z1, DDA1,
SOX15, PAICS, LMNA, TRIM68, CIAPIN1, TRABD, GPR37L1, HCN1, GBX2, TPD52L3, REC8, ACAT2, CYFIP2, TRPT1, PDGFD, PARVG, NPLOC4, TMEM60, DPYSL3, WDR89, RECQL, ZFYVE9, LOC100130301, RET, SSBP2,
INTS12, TRAF3, CA2, TMEM219, CCL21, TMEM231, PSAPL1, DNAJC6, AIF1L, CHLSN, PLEKHB2, ADAT2, MGP, MRPL12, CYP7A1, USP48, CDCP2, MMP13, KLF7, NAPRT, JUNB, PGF, PSKH1, PPP2R1A, ALKBH5,
PRICKLE3, ADPRH, MGST3, CCR1, ZNF770, FAM89B, RARRES1, CRB2, TRAPPC3, CST9L, TYW5, METTL6, TRIM24, APLNR, GMPR, CFAP97, SLC35F2, ZNF260, CD79A, CFAP74, PRAP1, RNF144B, PAK1IP1, NELFB, PNKP,
METTL18, PEDS1, USB1, CMTM5, CYP2U1, RHOA, SLC25A40, MAD2L1, EML4, HTATIP2, LEFTY1, TFAM, WSCD1, FBXO46, CC2D1B, TUBA3E, GPHA2, MOG, CCDC8, MYL6, ARRDC1, RPL13A, AMBN, LETM2, RAB11FIP5,
DDRGK1, PDC, SMPD1, TATDN2, SPATA46, ATP6AP2, TRAK1, ZNF212, TAOK3, SYTL2, PPP2R5E, TSC22D4, LAPTM4A, TSSK3, HDDC2, HSPD1, GANC, THRSP, VCPKMT, MANBAL, HOXB9, GALC, FMO3, LRRC63, NTMT1,
RFC3, GRAMD1A, TYW1, SCRN3, ASB13, LRCH4, CYP27B1, LYPLA2, MVK, DND1, SPRR3, KCNA7, IFI16, YIF1B, ACTL6B, GPAT4, DDIT4L, DCUN1D4, BPIFA1, METTL4, NDUFB7, INHBC, NDUFB3, TXNDC15, SLC1A7,
COLGALT2, TMEM38B, BRD8, MAPKAP1, CNTNAP2, CLASP1, DNTTIP1, CAT, KRT6B, RYR2, GPR107, CXXC5, FERMT3, BCL6B, GPR183, SLC18A1, CCR4, MICALL2, MIP, SRR, AMPH, PIK3C3, MESP2, BLZF1, BCAM,
WDR70, RTN4RL1, SEH1L, DPYSL2, STX7, C1orf74, P2RX6, ICAM1, ITGA2B, RPL12, ZNF367, KLHL31, GPN3, VAC14, NHERF2, ARHGAP15, RFK, LRRC42, AUNIP, SLC8B1, RPL14, LOC100505478, SLC16A6, WDR27, MS4A7,
NCOA2, IL6R, TBC1D1, NUP210L, ARHGEF12, CCR6, ANKRD49, CCDC70, HSD17B14, KDM8, PIGZ, EHMT1, CDC42BPB, ZFTRAF1, NUDT7, CSPG5, VWC2L, CCDC159, PPM1K, SRPRA, RNF13, PCDH9, UGCG, PLEKHS1, GRIPAP1,
PRMT6, CCDC126, GOLT1A, C1QL4, AIFM2, SLC26A5, HOOK2, SHH, FANCG, KIAA0513, MCC, MRPS21, KRT36, DNM3, VIPAS39, ABHD2, SMC2, RAP1GAP, GRIN3B, BRD3, DIS3L, SHISAL2B, SPMIP9, PMP22, ARL6IP1,
BTK, THTPA, CCDC148, PSMB6, FANCE, ERP44, RAB29, SFTPC, FZD6, UBE3C, RRAGC, AANAT, DLGAP5, LMBR1L, FANCA, SECISBP2, MYB, CEACAM19, VPS37A, GPR156, PHF23, LIMK1, MDFI, TUSC2, CASKIN2,
RHBDF2, ERCC5, SLAMF9, STAT5A, VPS37C, ALS2CL, PELP1, GGT1, GTPBP2, NDUFB10, FMO4, SLC45A1, RPA3, ATG2A, GPR137, PTRH1, ZFP28, NDUFA12, DCAF12L2, TRAPPC6B, SMARCD3, FRMD4B, RPL15, FDFT1, H1-3,
HOXC4, TREML1, BECN1, LMOD2, SVIP, CFAP298, SPAG1, TMEM14C, CGAS, ZNF208, CDC50A, SCAP, PTCD2, BPHL, GAN, ZNF689, ABO, NUDT17, WNT1, MTAP, ZFP91, BEST2, CLEC6A, CCRL2, TIMM29,
TMEM170A, DIABLO, USP54, MAP2K2, RASSF7, EXOC6, NABP1, ZFHX4, HAUS1, ZFP90, CLDN23, COL16A1, GPR179, UMODL1, TEDC1, AAAS, ANKS1A, BAZ2A, ARHGAP22, UCK2, ELAVL1, ENOX2, SPATA21, BTBD9, UBR1,
ADORA3, OMG, CRABP2, ACSM3, C2orf76, ALKBH3, CASTOR1, FIBP, PRKAR1A, RIOK2, GLB1L, HRAS, INPP5B, SNURF, SLC33A2, SCG3, HELB, KCNG4, CABP7, ZUP1, TLN1, NFIL3, USP5, PPP1R27, PDPN,
NUDCD2, BAIAP2L1, EFCAB11, CHCHD2, APOBEC2, AKR1E2, RNF34, RND1, ATXN10, CARHSP1, NDUFAB1, NEIL2, BCR, CLDN6, RBM4B, CBLB, WDR5B, PARD3, IL7, ZNF750, DAAM2, TBX15, SUPT4H1, TMUB1, DLAT,
KATNBL1, TMEM106A, ITGB4, TASP1, SPACA9, DAZAP2, SYPL1, VARS2, DAPP1, ANO9, CCDC38, VAT1L, DLX2, INTS2, MUL1, SEPTIN9, TAS2R60, ANO4, BSCL2, KRT13, ERICH3, TMEM205, CDYL, FZD8, KRT25,
AZIN1, PRSS42P, REN, OSBPL7, IQCF1, PRXL2B, BCL2L10, PPARGC1B, PFDN2, ZDHHC13, ALDH7A1, RPS6KB1, SHCBP1, TGFB3, DDIAS, CEP250, PCYOX1, PMM1, CADM3, AHSG, HADHA, CTSA, PLA2G15, RCAN1, SEMA4B,
PDGFRB, APLF, RAB23, ERI2, GIMAP1-GIMAP5, MOAP1, HAS1, VTA1, SLC35E2B, MID1, FAM120A, KLK6, CACNA1H, FAM219B, PPM1G, MAP4K5, SRRT, PDK3, TPT1, CHCHD6, DENND4A, DNAJC25, TMEM169, DTNBP1, PRKAB1,
HMG20B, DTD2, DDX52, ARHGAP36, CTR9, SLC25A30, PLBD1, NFIA, ABHD14B, SYNDIG1, ENTPD7, PAXBP1, STK36, DPP4, MELTF, ZBTB6, MRPL33, MEI4, SRXN1, IAPP, RASL12, HAO1, EGFLAM, APOA1, HSD3B1,
SCAPER, CCDC13, ZNG1A, PTP4A1, SOWAHD, DDX27, CD93, IL4I1, GPN2, LRBA, FZD1, AEN, SCOC, COPS7B, TMEM45A, MIA2, GCGR, ACKR1, SMARCC1, BAX, FASTKD3, MOGS, FAABTP, DUS4L, TRIM29,
ADAM9, PTGDR2, PSMD7, DCP2, LCP1, CSHL1, DEGS2, RALB, IDH1, VN1R4, TNNT3, C9orf85, PROC, QKI, SLC10A4, CETN3, WIPI2, UPK3BL1, ESRRG, FLT3LG, DRG2, RTL8C, RPS11, PPFIA2, THAP2,
GNPAT, UBE2L3, CNOT2, FAAP20, TIMM13, FAM151B, SIT1, SLC11A2, MNS1, ACER1, QPCT, MTDH, EML6, RWDD4, XXYLT1, NEURL1B, RNF14, NR6A1, MOK, NFXL1, GPAT2, TIMM9, FKBP9, TMEM17, CAMTA1,
ZDHHC12, SPSB2, RASSF2, TFPI, FAM199X, PGD, SFRP1, HADHB, PHTF2, DACT2, SLC16A12, PACS2, NEK1, SPRYD3, ARMH4, VWA2, DMP1, CDA, TNS1, CALCR, ITPRIPL1, CNTFR, IDUA, CWC22, NIT2,
MMRN2, CCDC28B, KIF6, ABHD4, LAD1, EVI2A, CORO1C, MBP, MAPK3, MMP19, DIS3, AGMAT, MAOA, SULT4A1, PFDN5, PFKFB1, GRHPR, GOLGA7B, SMPD2, OGDH, JAML, EPHA10, ATP1B3, NCBP1, FAM114A2,
CDCP1, SENP1, RGS6, ING3, TRIM32, ANLN, PJA1, CDC50B, RIOK1, HABP4, CUL9, PHKG2, C3, SLC4A2, ATP11C, RNF181, ANAPC5, HEXIM2, REEP6, PIM3, EHD4, TNK1, ITGA3, DDX24, TIGAR,
HSPB6, ANKRD33, VMO1, PLAAT5, MRPL24, RPTOR, ITGB1, FAM216B, TRIB3, MYF5, PSEN2, PLCH1, RPL18A, BIN3, SYT13, ARF4, UBLCP1, ZMYND10, NOL8, AKAP11, IKBKB, PSMB4, PIGP, TMCO4, NDUFV2,
FAF1, CFL2, DNAJA1, TMEM207, ORAI3, RASA2, EPPIN-WFDC6, AFF3, KASH5, CIAO2A, KIF12, RNF170, CLDN7, B4GALT5, BPIFB4, SNX20, RNPS1, TRARG1, TKFC, TCEAL6, ADGRG3, CD7, SKP1, GSR, F3,
ELF3, RNF216, SERPINA3, PTGFR, TNFAIP6, TSLIG3B, PLAAT1, HORMAD1, RPAIN, FSCN3, BEND3, SDCBP2, CPSF3, ACTR1A, ANKRD13C, FARSA, GALK2, ARHGEF37, RTRAF, IK, CCNB2, TRMO, SCAMP3, TBC1D19, FBXO5,
EGLN2, SLC6A9, NXPE3, FRG1, ARID1A, HSD17B12, SLC7A6, SPATA16, PTCD3, CAMK2D, PHF5A, MYBBP1A, NOC2L, C10orf62, ZCWPW2, EMCN, TRAFD1, UBD, HIRIP3, FUCA2, CTF1, STK40, BCKDK, FBXO32, HMGXB3,
FBP1, AGTPBP1, NOTCH1, RIOX1, TSPAN6, C1GALT1, GPX7, TRIM28, PBDC1, RIPPLY2, PAPSS1, TSPAN7, LMO7, TOMM40L, NFKBIE, GNG12, TUBAL3, PFKFB4, FSTL3, MARCO, CHPF, MRPL47, RHOJ, KCNIP1, NDUFS4,
C5orf47, PIP4P2, RBMS3, C19orf25, NYAP1, FKBP11, SERP1, ADAP1, GPHN, FRYL, VSX1, SLC51A, FBXL9P, CAPN1, ILRUN, RNF115, BTBD2, GPR75
